Set: hammertoe
Species: Homo sapiens
Database: Harmonizome dataset HPO Gene-Disease Associations
Description: Hyperextension of the metatarsal-phalangeal joint with hyperflexion of the proximal interphalangeal (PIP) joint. (Human Phenotype Ontology, HP_0001765)
Link: http://compbio.charite.de/hpoweb/showterm?id=HP:0001765
Set type: phenotype
Association: gene-phenotype associations by mapping disease genes to disease phenotypes
Measurement: association by data aggregation

Genes (27):
SACS GARS1 RAB7A DCAF8 MYH8 TRPV4 MFN2 LRSAM1 HSD17B4 PRX GDAP1 AARS1 EGR2 FBN1 GNB4 KIF1B DHCR7 BCOR SPART PMP22 BSCL2 NEFL PLEKHG5 BMPER SBF2
INF2 MPZ
